Organism: Mus musculus
Source: Alliance of Genome Resources disease annotations
Evidence codes: IEA electronic annotation

Associated genes (5):
- Ogg1 (8-oxoguanine DNA-glycosylase 1): implicated via orthology, IEA based on OGG1 (Hsa)
- Pten (phosphatase and tensin homolog): marker via orthology, IEA based on PTEN (Hsa)
- Stat1 (signal transducer and activator of transcription 1): marker via orthology, IEA based on STAT1 (Hsa)
- Stat3 (signal transducer and activator of transcription 3): marker via orthology, IEA based on STAT3 (Hsa)
- Tsc2 (TSC complex subunit 2): marker via orthology, IEA based on TSC2 (Hsa)

Further genes annotated to more specific terms (1):
Mtor

Disease: angiomyolipoma
A cell type benign neoplasm that is primarily located in the kidneys but may be found in the lungs, liver or other organs and is derived from perivascular epithelioid cells.
Identifier: DOID:3314
Synonyms: angiomyolipomas
Parent terms: is a cell type benign neoplasm; is a perivascular epithelioid cell tumor; is a Adipose Tissue Neoplasms
Child terms with annotated genes: hepatic angiomyolipoma (1); kidney angiomyolipoma (1)
